Organism: Homo sapiens
Source: Probes & Drugs

Targets (4):
- ADRA2A (adrenoceptor alpha 2A): biochemical pActivity 5.18
- ADRA2B (adrenoceptor alpha 2B): biochemical pActivity 5.18
- ADRA2C (adrenoceptor alpha 2C): biochemical pActivity 5.18
- PNMT (phenylethanolamine N-methyltransferase): biochemical pActivity 5.96

Compound: PD177875
